Gene list: hormone activity
Species: Homo sapiens
Database: Harmonizome dataset GO Molecular Function Annotations 2015
Description: The action characteristic of a hormone, any substance formed in very small amounts in one specialized organ or group of cells and carried (sometimes in the bloodstream) to another organ or group of cells in the same organism, upon which it has a specific regulatory action. The term was originally applied to agents with a stimulatory physiological action in vertebrate animals (as opposed to a chalone, which has a depressant action). Usage is now extended to regulatory compounds in lower animals and plants, and to synthetic substances having comparable effects; all bind receptors and trigger some biological process. (Gene Ontology, GO_0005179)
Link: http://amigo.geneontology.org/amigo/term/GO:0005179
Set type: molecular function

Genes (111):
AMH PRL NPPC ADCYAP1 GNRH1 RLN3 GHRH RETNLB ADM CSHL1 UTS2B KL CCK TSHB THPO FNDC5 TTR GPHB5 GRP PYY ANGPTL8 ADIPOQ INHBB PTH CRH
UCN2 EPO PTHLH INS INSL3 C1QTNF9 INSL5 NMB UCN PNOC VIP GNRH2 INHBE INHBA POMC INS-IGF2 INSL4 RETN GCG UTS2 AGRP GH1 AVP STC2 EDN3
IGF2 GAST MLN CRHR2 VGF PRLH OSTN FSHB NTS AGT PMCH APLN INHBC STC1 SPX SCT GAL LRSAM1 IGF1 CORT C1QTNF12 IAPP EDN1 RLN1 NPPA
GPHA2 QRFP CGA METRNL COPA ERFE EDN2 CGB1 NPPB ADM2 GALP GH2 LEP BMP10 GIP GUCA2A LHB NPY RLN2 CALCB CCL25 GHRL CHGB TG CSH1
HAMP OXT PENK CALCA PPY INHA TRH SST INSL6 UCN3 NPFF
